intermediate stratum of m1B
Mus musculus (genes given as human orthologs), Harmonizome dataset Allen Brain Atlas Adult Mouse Brain Tissue Gene Expression Profiles

Set type: tissue
Association: gene-tissue associations by differential expression of gene across tissues
Measurement: gene expression by in situ hybridization

High expression (121):
- SLC9B2 (solute carrier family 9 member B2)
- SLC37A2 (solute carrier family 37 member 2)
- BCAS1 (brain enriched myelin associated protein 1)
- EXD1 (exonuclease 3'-5' domain containing 1)
- CLPTM1L (CLPTM1 like)
- FAM169A (family with sequence similarity 169 member A)
- IL33R (interleukin 33 receptor)
- TEDDM1 (transmembrane epididymal protein 1)
- LRRC61 (leucine rich repeat containing 61)
- MBOAT1 (membrane bound glycerophospholipid O-acyltransferase 1)
- GLTPD2 (glycolipid transfer protein domain containing 2)
- DNAH8 (dynein axonemal heavy chain 8)
- CEP43 (centrosomal protein 43)
- NAA50 (N-alpha-acetyltransferase 50, NatE catalytic subunit)
- C8orf76 (chromosome 8 open reading frame 76)
- MRPL21 (mitochondrial ribosomal protein L21)
- CCDC89 (coiled-coil domain containing 89)
- MOS (MOS proto-oncogene, serine/threonine kinase)
- CHDH (choline dehydrogenase)
- THADA (THADA armadillo repeat containing)
- CYP2F1 (cytochrome P450 family 2 subfamily F member 1)
- POC1B (POC1 centriolar protein B)
- MICOS10 (mitochondrial contact site and cristae organizing system subunit 10)
- NLRP12 (NLR family pyrin domain containing 12)
- PTGER2 (prostaglandin E receptor 2)
- INVS (inversin)
- SLC45A1 (solute carrier family 45 member 1)
- SHD (Src homology 2 domain containing transforming protein D)
- AWAT2 (acyl-CoA wax alcohol acyltransferase 2)
- SLC13A2 (solute carrier family 13 member 2)
- GLYCTK (glycerate kinase)
- PRSS21 (serine protease 21)
- POPDC1 (popeye domain cAMP effector 1)
- APOC4 (apolipoprotein C4)
- NSUN4 (NOP2/Sun RNA methyltransferase 4)
- SLC18A2 (solute carrier family 18 member A2)
- ERCC6L (ERCC excision repair 6 like DNA helicase)
- SPIN4 (spindlin family member 4)
- MPL (MPL proto-oncogene, thrombopoietin receptor)
- NECAP1 (NECAP endocytosis associated 1)
- NPAS1 (neuronal PAS domain protein 1)
- RBPJ (recombination signal binding protein for immunoglobulin kappa J region)
- BLOC1S5 (biogenesis of lysosomal organelles complex 1 subunit 5)
- PIGL (phosphatidylinositol glycan anchor biosynthesis class L)
- COASY (Coenzyme A synthase)
- EN1 (engrailed homeobox 1)
- PGAP6 (post-GPI attachment to proteins 6)
- VPS33B (VPS33B late endosome and lysosome associated)
- WDR75 (WD repeat domain 75)
- C1QL2 (complement C1q like 2)
- LRRC24 (leucine rich repeat containing 24)
- CHRNB3 (cholinergic receptor nicotinic beta 3 subunit)
- FAM229B (family with sequence similarity 229 member B)
- BBS4 (Bardet-Biedl syndrome 4)
- SCGB3A2 (secretoglobin family 3A member 2)
- CETN1 (centrin 1)
- CXCL2 (C-X-C motif chemokine ligand 2)
- AGTR2 (angiotensin II receptor type 2)
- MIF (macrophage migration inhibitory factor)
- MBD5 (methyl-CpG binding domain protein 5)
- KIF3A (kinesin family member 3A)
- SLC17A8 (solute carrier family 17 member 8)
- DNAAF2 (dynein axonemal assembly factor 2)
- POSTN (periostin)
- SPACA9 (sperm acrosome associated 9)
- SNRNP48 (small nuclear ribonucleoprotein U11/U12 subunit 48)
- PDILT (protein disulfide isomerase like, testis expressed)
- NANOS3 (nanos C2HC-type zinc finger 3)
- SLC6A3 (solute carrier family 6 member 3)
- CCDC184 (coiled-coil domain containing 184)
- ZIC3 (Zic family zinc finger 3)
- LRRCC1 (leucine rich repeat and coiled-coil centrosomal protein 1)
- SENP8 (SUMO peptidase family member, NEDD8 specific)
- SLC39A13 (solute carrier family 39 member 13)
- KLF11 (KLF transcription factor 11)
- PDCD2 (programmed cell death 2)
- ISCU (iron-sulfur cluster assembly enzyme)
- OSBPL9 (oxysterol binding protein like 9)
- DBX1 (developing brain homeobox 1)
- MDH1 (malate dehydrogenase 1)
- ATP7B (ATPase copper transporting beta)
- DDC (dopa decarboxylase)
- FNIP2 (folliculin interacting protein 2)
- TSPAN12 (tetraspanin 12)
- SLFNL1 (schlafen like 1)
- FAM81B (family with sequence similarity 81 member B)
- SLC4A9 (solute carrier family 4 member 9)
- BAP1 (BRCA1 associated deubiquitinase 1)
- COQ6 (coenzyme Q6, monooxygenase)
- LARP4 (La ribonucleoprotein 4)
- CD3G (CD3 gamma subunit of T-cell receptor complex)
- RECQL (RecQ like helicase)
- CCDC93 (CCC complex scaffolding subunit CCDC93)
- DNPEP (aspartyl aminopeptidase)
- XRCC3 (X-ray repair cross complementing 3)
- ANTXR1 (ANTXR cell adhesion molecule 1)
- CDR2L (cerebellar degeneration related protein 2 like)
- ANXA10 (annexin A10)
- LIX1 (limb and CNS expressed 1)
- RAB11A (RAB11A, member RAS oncogene family)
- NEMP1 (nuclear envelope integral membrane protein 1)
- NSRP1 (nuclear speckle splicing regulatory protein 1)
- TMEM126B (transmembrane protein 126B)
- ANGPTL1 (angiopoietin like 1)
- PDE8A (phosphodiesterase 8A)
- SLC22A23 (solute carrier family 22 member 23)
- FBXW10 (F-box and WD repeat domain containing 10)
- HSPE1 (heat shock protein family E (Hsp10) member 1)
- XCR1 (X-C motif chemokine receptor 1)
- PPTC7 (protein phosphatase targeting COQ7)
- METTL4 (methyltransferase 4, N6-adenosine)
- CFAP97 (cilia and flagella associated protein 97)
- ZNF665 (zinc finger protein 665)
- CSNK1G3 (casein kinase 1 gamma 3)
- KCNK9 (potassium two pore domain channel subfamily K member 9)
- LOC100506944
- GCH1 (GTP cyclohydrolase 1)
- LEFTY2 (left-right determination factor 2)
- CNST (consortin, connexin sorting protein)
- KCNS3 (potassium voltage-gated channel modifier subfamily S member 3)
- MTMR2 (myotubularin related protein 2)

Low expression (152):
PRKCA, LY96, DDX3Y, PARP9, OOSP2, NRXN1, MEI4, MCM6, MAGT1, ZDHHC18, IFI44L, POLR2G, HTR7, FBXO6, ERMAP, WFDC9, ALKBH1, FNDC3B, SP7, MZF1, PIEZO2, UMOD, PCDHGB2, SYCP2, C2orf80,
G2E3, MYBPC2, SLC16A7, BCL9L, ALAS2, C8orf74, COX7A1, FOXO1, CPLX4, CEP57L1, APEX2, EGFL6, KCNK4, KIF11, ZIC1, CLDN10, QRFP, PKD1L3, RNF20, BCDIN3D, ALPI, BRPF3, PLEK, GNA14, KCNU1,
TXNDC2, OR51A7, TMEM52, PUS3, CCNB2, SRSF11, YIPF7, FRZB, PARD3B, PLCB2, PIWIL4, HOXD12, MYO1E, PLA2G2D, PCDHGA4, PTPRR, KRT39, ACER1, HTR5A, ITGA8, KRT1, MYH3, ISLR2, DUSP23, TNIK,
FOXS1, CALHM4, NT5DC2, PCDHGA6, SP110, HOXD4, GPR149, TOM1L1, PCIF1, EFHC1, SMARCAD1, C6orf15, CCNYL1, HOXD13, PTH, TEKT3, EXPH5, RAMP1, HAS1, SPACA1, ALOX12, PGGT1B, DRC5, MAJIN, IL18RAP,
KRT24, AXIN2, PSMD8, CENPI, STRC, OSMR, GALNT7, TTR, CD28, HECA, IL18, BAG4, SOCS6, HOXB3, ADRA2A, FGFBP3, ATAD5, TM4SF4, MSTN, CA12, ADAMTS20, PGBDF, GABRG3, KRT34, LPP,
SSMEM1, DCPH1, ZBTB44, STX2, C1QTNF3, PNRC2, ZNF362, PRELID2, SLC46A1, ACSS3, TIPE1, SYCP1, CD37, FOXR1, PKHD1, OR1L6, PRKD3, C10orf62, TCP11X2, HOXC10, RASL12, GRM2, SELENBP1, OR9Q1, BTNL2,
AP1S2, UNC5C
